abnormal male preputial gland morphology
Mus musculus, Mouse Genome Informatics, Mammalian Phenotype annotations of single-gene genotypes

any structural anomaly of the paired, lobulated, modified sebaceous glands of the corona, the neck of the glans penis, and the inner surface of the prepuce with pheromonal functions in male rodents; male preputial secretions strongly attract females, may accelerate estrus, and have been implicated in intermale aggression; homologous to the clitoral glands (aka female preputial glands) in female rodents; there is no true anatomical equivalent in humans

Identifier: MP:0002717
Synonyms: abnormal morphology of Tyson's glands; abnormal Tyson's gland morphology
Parent terms: is a abnormal glans penis morphology; is a abnormal male reproductive gland morphology; is a abnormal preputial gland morphology
Child terms with annotated genes: small male preputial gland (7); absent male preputial gland (4)

Genes whose perturbation gives this phenotype (6):
- Sgta (small glutamine-rich tetratricopeptide repeat (TPR)-containing, alpha): Sgta<tm1.1Drmcr>/Sgta<+> PMID:27358191
- Per2 (period circadian clock 2): Per2<tm1Brd>/Per2<tm1Brd> PMID:12372299
- Uaca (uveal autoantigen with coiled-coil domains and ankyrin repeats): Uaca<tm1Kiy>/Uaca<tm1Kiy> PMID:14961764; Uaca<tm1Kiy>/Uaca<+> PMID:14961764; Uaca<tm1Kiy>/Uaca<tm1Kiy> PMID:19637241
- Mab21l1 (mab-21-like 1): Mab21l1<tm1Nao>/Mab21l1<tm1Nao> PMID:12642482
- Traf6 (TNF receptor-associated factor 6): Traf6<tm1Jino>/Traf6<tm1Jino> PMID:12060722
- Kiss1 (KiSS-1 metastasis-suppressor): Kiss1<tm1Coll>/Kiss1<tm1Coll> PMID:17563351

Further genes annotated to more specific terms (8):
Apc, Eda, Gnrhr, Hoxd13, Kiss1r, Lepr, Nhlh2, Ptch1
